HSCB (Homo sapiens): relations recorded in curated interaction databases (part 2 of 2)

HSCB interacts with MRPL53 (BioGRID) [PMID 33957083]; MRPL58 (BioGRID) [PMID 33957083]; MRPL9 (BioGRID) [PMID 33957083]; MRPS10 (BioGRID) [PMID 33957083]; MRPS11 (BioGRID) [PMID 33957083]; MRPS14 (BioGRID) [PMID 33957083]; MRPS16 (BioGRID) [PMID 33957083]; MRPS17 (BioGRID) [PMID 33957083]; MRPS18B (BioGRID) [PMID 33957083]; MRPS2 (BioGRID) [PMID 33957083]; MRPS21 (BioGRID) [PMID 33957083]; MRPS22 (BioGRID) [PMID 33957083]; MRPS23 (BioGRID) [PMID 33957083]; MRPS24 (BioGRID) [PMID 33957083]; MRPS25 (BioGRID) [PMID 33957083]; MRPS26 (BioGRID) [PMID 33957083]; MRPS27 (BioGRID) [PMID 33957083]; MRPS28 (BioGRID) [PMID 33957083]; MRPS30 (IntAct/BioGRID) [PMID 28380382]; MRPS31 (BioGRID) [PMID 33957083]; MRPS33 (BioGRID) [PMID 33957083]; MRPS34 (BioGRID) [PMID 33957083]; MRPS35 (BioGRID) [PMID 33957083]; MRPS5 (BioGRID) [PMID 33957083]; MRPS6 (BioGRID) [PMID 33957083].
HSCB interacts with MRPS7 (BioGRID) [PMID 33957083]; MRPS9 (BioGRID) [PMID 33957083]; MRS2 (IntAct/BioGRID) [PMID 28380382]; MSI1 (IntAct/BioGRID) [PMID 28380382]; MSMO1 (IntAct/BioGRID) [PMID 28380382]; MT-ND1 (IntAct/BioGRID) [PMID 28380382]; MT-ND2 (IntAct/BioGRID) [PMID 28380382]; MT-ND4 (IntAct/BioGRID) [PMID 28380382]; MT-ND5 (IntAct/BioGRID) [PMID 28380382]; MTARC1 (IntAct/BioGRID) [PMID 28380382]; MTCH1 (IntAct/BioGRID) [PMID 28380382]; MTCH2 (IntAct/BioGRID) [PMID 28380382]; MTERF3 (BioGRID) [PMID 33957083]; MTERF4 (IntAct/BioGRID) [PMID 28380382]; MTFP1 (IntAct/BioGRID) [PMID 28380382]; MTFR1 (IntAct/BioGRID) [PMID 28380382]; MTFR1L (IntAct/BioGRID) [PMID 28380382]; MTHFD1L (BioGRID) [PMID 33957083]; MTHFD2 (IntAct/BioGRID) [PMID 28380382]; MTIF2 (IntAct/BioGRID) [PMID 28380382, 33957083]; MTMR14 (IntAct/BioGRID) [PMID 28380382]; MTNAP1 (BioGRID) [PMID 33957083]; MTO1 (IntAct/BioGRID) [PMID 28380382]; MTX3 (IntAct/BioGRID) [PMID 28380382]; MUL1 (IntAct/BioGRID) [PMID 28380382].
HSCB interacts with MYO19 (IntAct/BioGRID) [PMID 28380382]; NARS2 (IntAct/BioGRID) [PMID 28380382]; NBAS (IntAct/BioGRID) [PMID 28380382]; NCAPD3 (IntAct/BioGRID) [PMID 28380382]; NCOR1 (IntAct) [PMID 24606901]; NDC1 (IntAct/BioGRID) [PMID 28380382]; NDE1 (IntAct/BioGRID) [PMID 28380382]; NDUFA10 (IntAct/BioGRID) [PMID 28380382]; NDUFA11 (IntAct/BioGRID) [PMID 28380382]; NDUFA12 (IntAct/BioGRID) [PMID 28380382, 33957083]; NDUFA13 (IntAct/BioGRID) [PMID 28380382]; NDUFA2 (IntAct/BioGRID) [PMID 28380382, 33957083]; NDUFA3 (BioGRID) [PMID 28380382]; NDUFA4 (IntAct/BioGRID) [PMID 28380382]; NDUFA5 (IntAct/BioGRID) [PMID 28380382, 33957083]; NDUFA6 (IntAct/BioGRID) [PMID 28380382, 33957083]; NDUFA7 (IntAct/BioGRID) [PMID 28380382, 33957083]; NDUFA9 (BioGRID) [PMID 33957083]; NDUFAF1 (IntAct/BioGRID) [PMID 28380382, 33957083]; NDUFAF2 (BioGRID) [PMID 33957083]; NDUFAF3 (IntAct/BioGRID) [PMID 28380382, 33957083]; NDUFAF4 (IntAct/BioGRID) [PMID 28380382, 33957083]; NDUFAF5 (IntAct/BioGRID) [PMID 28380382]; NDUFB1 (IntAct/BioGRID) [PMID 28380382]; NDUFB10 (IntAct/BioGRID) [PMID 28380382].
HSCB interacts with NDUFB11 (IntAct/BioGRID) [PMID 28380382]; NDUFB3 (IntAct/BioGRID) [PMID 28380382]; NDUFB4 (IntAct/BioGRID) [PMID 28380382]; NDUFB5 (IntAct/BioGRID) [PMID 28380382]; NDUFB6 (IntAct/BioGRID) [PMID 28380382]; NDUFB8 (IntAct/BioGRID) [PMID 28380382]; NDUFC2 (IntAct/BioGRID) [PMID 28380382]; NDUFS1 (IntAct/BioGRID) [PMID 28380382, 33957083]; NDUFS2 (IntAct/BioGRID) [PMID 28380382, 33957083]; NDUFS3 (IntAct/BioGRID) [PMID 28380382, 33957083]; NDUFS4 (IntAct/BioGRID) [PMID 28380382, 33957083]; NDUFS5 (IntAct/BioGRID) [PMID 28380382]; NDUFS6 (IntAct/BioGRID) [PMID 28380382, 33957083]; NDUFS7 (IntAct/BioGRID) [PMID 28380382, 33957083]; NDUFS8 (IntAct/BioGRID) [PMID 28380382, 33957083]; NDUFV1 (IntAct/BioGRID) [PMID 28380382, 33957083]; NDUFV2 (IntAct/BioGRID) [PMID 28380382, 33957083]; NDUFV3 (IntAct/BioGRID) [PMID 28380382, 33957083]; NEK6 (IntAct/BioGRID) [PMID 28380382]; NEK9 (IntAct/BioGRID) [PMID 28380382]; NELFCD (IntAct/BioGRID) [PMID 28380382]; NFS1 (IntAct/BioGRID) [PMID 28380382, 33957083]; NFU1 (IntAct/BioGRID) [PMID 28380382]; NFXL1 (IntAct/BioGRID) [PMID 28380382]; NIPSNAP1 (IntAct/BioGRID) [PMID 28380382, 33957083].
HSCB interacts with NISCH (IntAct/BioGRID) [PMID 28380382]; NLN (IntAct/BioGRID) [PMID 28380382]; NLRX1 (IntAct/BioGRID) [PMID 28380382]; NME3 (IntAct/BioGRID) [PMID 28380382]; NME4 (BioGRID) [PMID 33957083]; NOA1 (IntAct/BioGRID) [PMID 28380382]; NOB1 (IntAct/BioGRID) [PMID 28380382]; NOL9 (IntAct/BioGRID) [PMID 28380382]; NOMO1 (IntAct/BioGRID) [PMID 28380382]; NOSIP (IntAct/BioGRID) [PMID 28380382]; NOTCH2 (IntAct/BioGRID) [PMID 28380382]; NPC1 (IntAct/BioGRID) [PMID 28380382]; NPEPPS (IntAct/BioGRID) [PMID 28380382]; NQO2 (IntAct) [PMID 24606901]; NSDHL (IntAct/BioGRID) [PMID 28380382]; NT5DC2 (IntAct/BioGRID) [PMID 28380382, 33957083]; NT5DC3 (IntAct/BioGRID) [PMID 28380382]; NUBP2 (IntAct/BioGRID) [PMID 28380382]; NUBPL (IntAct/BioGRID) [PMID 28380382]; NUDT21 (IntAct/BioGRID) [PMID 28380382]; NUS1 (IntAct/BioGRID) [PMID 28380382]; OAT (BioGRID) [PMID 33957083]; OBI1 (IntAct/BioGRID) [PMID 28380382]; OCIAD1 (IntAct/BioGRID) [PMID 28380382]; ODR4 (IntAct/BioGRID) [PMID 28380382].
HSCB interacts with OGDH (IntAct/BioGRID) [PMID 28380382, 33957083]; OGDHL (IntAct/BioGRID) [PMID 28380382]; OGFOD3 (IntAct/BioGRID) [PMID 28380382]; OGFR (IntAct/BioGRID) [PMID 28380382]; OLA1 (IntAct) [PMID 24606901]; OR2C1 (BioGRID) [PMID 28380382]; ORC4 (IntAct/BioGRID) [PMID 28380382]; OS9 (IntAct/BioGRID) [PMID 28380382]; OXA1L (IntAct/BioGRID) [PMID 28380382, 33957083]; OXSR1 (IntAct/BioGRID) [PMID 28380382]; P3H1 (IntAct/BioGRID) [PMID 28380382]; P3H4 (IntAct/BioGRID) [PMID 28380382]; P4HA1 (IntAct/BioGRID) [PMID 28380382]; P4HA2 (IntAct/BioGRID) [PMID 28380382]; PABPC1 (IntAct) [PMID 26496610]; PALS1 (IntAct/BioGRID) [PMID 28380382]; PARL (IntAct/BioGRID) [PMID 28380382]; PARS2 (IntAct/BioGRID) [PMID 28380382]; PASK (IntAct/BioGRID) [PMID 28380382]; PBXIP1 (IntAct/BioGRID) [PMID 28380382]; PCK2 (IntAct/BioGRID) [PMID 28380382]; PCNA (IntAct/BioGRID) [PMID 24606901, 28380382]; PDE12 (IntAct/BioGRID) [PMID 28380382, 33957083]; PDF (IntAct/BioGRID) [PMID 28380382]; PDHA1 (BioGRID) [PMID 33957083].
HSCB interacts with PDHA2 (IntAct/BioGRID) [PMID 28380382]; PDHB (BioGRID) [PMID 33957083]; PDHX (IntAct/BioGRID) [PMID 24606901, 28380382, 33957083]; PDK1 (IntAct/BioGRID) [PMID 28380382, 33957083]; PDK3 (IntAct/BioGRID) [PMID 28380382, 33957083]; PDLIM5 (IntAct/BioGRID) [PMID 28380382]; PDPR (BioGRID) [PMID 33957083]; PDSS1 (IntAct/BioGRID) [PMID 28380382]; PELO (IntAct/BioGRID) [PMID 28380382]; PEX3 (IntAct/BioGRID) [PMID 28380382]; PGM1 (IntAct) [PMID 24606901]; PGRMC2 (IntAct/BioGRID) [PMID 28380382]; PHKA1 (IntAct/BioGRID) [PMID 28380382]; PIGS (IntAct/BioGRID) [PMID 28380382]; PIGT (IntAct/BioGRID) [PMID 28380382]; PIK3R1 (IntAct/BioGRID) [PMID 28380382]; PISD (IntAct/BioGRID) [PMID 28380382]; PITRM1 (IntAct/BioGRID) [PMID 28380382]; PKN2 (IntAct/BioGRID) [PMID 28380382]; PLA2R1 (IntAct/BioGRID) [PMID 28380382]; PLBD2 (IntAct/BioGRID) [PMID 28380382]; PLCG1 (IntAct/BioGRID) [PMID 28380382]; PLS1 (IntAct/BioGRID) [PMID 28380382]; PMVK (IntAct/BioGRID) [PMID 28380382]; PNPLA6 (IntAct/BioGRID) [PMID 28380382].
HSCB interacts with PNPT1 (IntAct/BioGRID) [PMID 24606901, 28380382, 33957083]; POFUT2 (IntAct/BioGRID) [PMID 28380382]; POLD1 (IntAct/BioGRID) [PMID 28380382]; POLD2 (IntAct/BioGRID) [PMID 28380382]; POLD3 (IntAct/BioGRID) [PMID 28380382]; POLDIP2 (BioGRID) [PMID 33957083]; POLR1C (IntAct/BioGRID) [PMID 28380382]; POLR2C (IntAct/BioGRID) [PMID 28380382]; POLR2E (IntAct/BioGRID) [PMID 28380382]; POLRMT (BioGRID) [PMID 33957083]; POMK (IntAct/BioGRID) [PMID 28380382]; PPT1 (IntAct/BioGRID) [PMID 28380382]; PRAF2 (IntAct/BioGRID) [PMID 28380382]; PRDX5 (IntAct/BioGRID) [PMID 28380382]; PREB (IntAct/BioGRID) [PMID 28380382]; PREPL (BioGRID) [PMID 33957083]; PRIM2 (IntAct/BioGRID) [PMID 28380382]; PRKAA2 (IntAct/BioGRID) [PMID 28380382]; PRKD1 (IntAct/BioGRID) [PMID 28380382]; PRMT1 (IntAct/BioGRID) [PMID 28380382]; PRMT3 (IntAct/BioGRID) [PMID 28380382]; PRORP (IntAct/BioGRID) [PMID 28380382]; PRXL2A (IntAct/BioGRID) [PMID 28380382]; PTCD1 (BioGRID) [PMID 33957083]; PTCD3 (BioGRID) [PMID 33957083].
HSCB interacts with PTDSS1 (IntAct/BioGRID) [PMID 28380382]; PTGES2 (IntAct/BioGRID) [PMID 28380382]; PTK7 (IntAct/BioGRID) [PMID 28380382]; PTPN1 (IntAct/BioGRID) [PMID 28380382]; PTRH2 (IntAct/BioGRID) [PMID 28380382]; PUS1 (IntAct/BioGRID) [PMID 28380382]; PWP1 (IntAct/BioGRID) [PMID 28380382]; PWP2 (IntAct/BioGRID) [PMID 28380382]; PYCR1 (BioGRID) [PMID 33957083]; PYCR2 (IntAct/BioGRID) [PMID 28380382, 33957083]; PYCR3 (IntAct/BioGRID) [PMID 28380382]; QRSL1 (BioGRID) [PMID 33957083]; QSOX2 (IntAct/BioGRID) [PMID 28380382]; QTRT2 (IntAct/BioGRID) [PMID 28380382]; RAC1 (IntAct/BioGRID) [PMID 28380382]; RAD23B (IntAct/BioGRID) [PMID 28380382]; RALA (IntAct/BioGRID) [PMID 28380382]; RANBP2 (IntAct/BioGRID) [PMID 28380382]; RBM4 (IntAct/BioGRID) [PMID 28380382]; RBM4B (IntAct/BioGRID) [PMID 28380382]; RBP5 (IntAct/BioGRID) [PMID 28380382]; RCE1 (IntAct/BioGRID) [PMID 28380382]; RDH11 (IntAct/BioGRID) [PMID 28380382]; RER1 (IntAct/BioGRID) [PMID 28380382]; RETSAT (IntAct/BioGRID) [PMID 28380382].
HSCB interacts with RFC2 (IntAct/BioGRID) [PMID 28380382]; RFC3 (IntAct/BioGRID) [PMID 28380382]; RFC5 (IntAct/BioGRID) [PMID 28380382]; RHBDD2 (IntAct/BioGRID) [PMID 28380382]; RHOG (IntAct/BioGRID) [PMID 28380382]; RHOT1 (IntAct/BioGRID) [PMID 28380382]; RHOT2 (IntAct/BioGRID) [PMID 28380382]; RIOX2 (IntAct/BioGRID) [PMID 28380382]; RIPK1 (IntAct/BioGRID) [PMID 28380382]; RMDN3 (IntAct/BioGRID) [PMID 28380382]; RMND1 (IntAct/BioGRID) [PMID 28380382]; RPF2 (IntAct/BioGRID) [PMID 28380382]; RPIA (IntAct/BioGRID) [PMID 28380382]; RPL35A (BioGRID) [PMID 33957083]; RPL37 (IntAct/BioGRID) [PMID 28380382]; RPP14 (BioGRID) [PMID 28380382]; RPTOR (IntAct/BioGRID) [PMID 28380382]; RRM1 (IntAct/BioGRID) [PMID 28380382]; RRP1 (IntAct/BioGRID) [PMID 28380382]; RSU1 (BioGRID) [PMID 33957083]; RTCA (IntAct/BioGRID) [PMID 28380382]; SAAL1 (IntAct/BioGRID) [PMID 28380382]; SACM1L (IntAct/BioGRID) [PMID 28380382]; SAMHD1 (IntAct/BioGRID) [PMID 28380382]; SAP18 (IntAct) [PMID 24606901].
HSCB interacts with SAP30 (IntAct) [PMID 24606901]; SAR1A (IntAct/BioGRID) [PMID 28380382]; SARS2 (IntAct/BioGRID) [PMID 28380382, 33957083]; SCAMP3 (IntAct/BioGRID) [PMID 28380382]; SCCPDH (IntAct/BioGRID) [PMID 28380382]; SCFD2 (IntAct/BioGRID) [PMID 28380382]; SCO2 (IntAct/BioGRID) [PMID 28380382]; SCPEP1 (IntAct/BioGRID) [PMID 28380382]; SDCBP (IntAct/BioGRID) [PMID 28380382]; SDF4 (IntAct/BioGRID) [PMID 28380382]; SDHA (BioGRID) [PMID 33957083]; SDHAF1 (IntAct/BioGRID) [PMID 24606901, 26749241, 28380382]; SDHB (IntAct/BioGRID) [PMID 24606901, 26749241, 28380382]; SEL1L (IntAct/BioGRID) [PMID 28380382]; SEMA6A (IntAct/BioGRID) [PMID 28380382]; SERAC1 (IntAct/BioGRID) [PMID 28380382]; SFXN2 (IntAct/BioGRID) [PMID 28380382]; SFXN4 (IntAct/BioGRID) [PMID 28380382]; SGO2 (IntAct/BioGRID) [PMID 28380382]; SH3GLB1 (IntAct/BioGRID) [PMID 28380382]; SHMT1 (IntAct/BioGRID) [PMID 28380382]; SHMT2 (BioGRID) [PMID 33957083]; SIGMAR1 (IntAct/BioGRID) [PMID 28380382]; SIRT3 (IntAct/BioGRID) [PMID 28380382]; SKIC3 (IntAct/BioGRID) [PMID 28380382].
HSCB interacts with SLC30A9 (BioGRID) [PMID 33957083]; SLIRP (BioGRID) [PMID 33957083]; SLIT2 (IntAct/BioGRID) [PMID 28380382]; SNAP23 (BioGRID) [PMID 33957083]; SNTB2 (IntAct/BioGRID) [PMID 28380382]; SOAT1 (IntAct/BioGRID) [PMID 28380382]; SPC25 (IntAct) [PMID 24606901]; SPCS2 (IntAct/BioGRID) [PMID 28380382]; SPCS3 (IntAct/BioGRID) [PMID 28380382]; SPNS1 (IntAct/BioGRID) [PMID 28380382]; SPTLC2 (IntAct/BioGRID) [PMID 28380382]; SRP19 (IntAct) [PMID 24606901]; SRPRA (IntAct/BioGRID) [PMID 28380382]; SRSF10 (IntAct/BioGRID) [PMID 28380382]; SSBP1 (BioGRID) [PMID 33957083]; SSR3 (IntAct/BioGRID) [PMID 28380382]; STAT1 (IntAct/BioGRID) [PMID 28380382]; STAT3 (IntAct/BioGRID) [PMID 28380382]; STIM1 (IntAct/BioGRID) [PMID 28380382]; STK11IP (IntAct/BioGRID) [PMID 28380382]; STK24 (IntAct/BioGRID) [PMID 28380382]; STK25 (IntAct/BioGRID) [PMID 28380382]; STK3 (IntAct/BioGRID) [PMID 28380382]; STK39 (IntAct/BioGRID) [PMID 28380382]; STOML2 (BioGRID) [PMID 33957083].
HSCB interacts with STRN4 (IntAct/BioGRID) [PMID 28380382]; STT3A (IntAct/BioGRID) [PMID 28380382]; STT3B (IntAct/BioGRID) [PMID 28380382]; STX12 (IntAct/BioGRID) [PMID 28380382]; STX17 (IntAct/BioGRID) [PMID 28380382]; STX18 (IntAct/BioGRID) [PMID 28380382]; STX5 (IntAct/BioGRID) [PMID 28380382]; STX8 (IntAct) [PMID 24606901]; SUCLA2 (IntAct/BioGRID) [PMID 28380382, 33957083]; SUCLG1 (IntAct/BioGRID) [PMID 28380382]; SUCLG2 (IntAct/BioGRID) [PMID 24606901, 28380382]; SUN2 (IntAct/BioGRID) [PMID 28380382]; SYPL1 (IntAct/BioGRID) [PMID 28380382]; TACO1 (IntAct/BioGRID) [PMID 28380382, 33957083]; TAMM41 (IntAct/BioGRID) [PMID 28380382]; TARBP2 (IntAct/BioGRID) [PMID 28380382]; TARS2 (IntAct/BioGRID) [PMID 28380382]; TARS3 (IntAct/BioGRID) [PMID 28380382]; TBC1D15 (IntAct/BioGRID) [PMID 28380382]; TBC1D9B (IntAct/BioGRID) [PMID 28380382]; TBCB (IntAct/BioGRID) [PMID 28380382]; TBR1 (IntAct/BioGRID) [PMID 28380382]; TDRKH (IntAct/BioGRID) [PMID 28380382]; TFAM (IntAct/BioGRID) [PMID 28380382, 33957083]; TGS1 (IntAct) [PMID 24606901].
HSCB interacts with THEM4 (BioGRID) [PMID 33957083]; THEM6 (IntAct/BioGRID) [PMID 28380382]; THNSL1 (IntAct/BioGRID) [PMID 28380382]; TIA1 (IntAct/BioGRID) [PMID 28380382]; TIAL1 (IntAct/BioGRID) [PMID 28380382]; TIGAR (IntAct/BioGRID) [PMID 28380382]; TIMM44 (BioGRID) [PMID 33957083]; TK1 (IntAct/BioGRID) [PMID 28380382]; TM9SF3 (IntAct/BioGRID) [PMID 28380382]; TMCO1 (IntAct/BioGRID) [PMID 28380382]; TMED1 (IntAct/BioGRID) [PMID 28380382]; TMED2 (IntAct/BioGRID) [PMID 28380382]; TMED9 (IntAct/BioGRID) [PMID 28380382]; TMTC3 (IntAct/BioGRID) [PMID 28380382]; TMX1 (IntAct/BioGRID) [PMID 28380382]; TMX3 (IntAct/BioGRID) [PMID 28380382]; TNKS1BP1 (IntAct/BioGRID) [PMID 28380382]; TNPO3 (IntAct/BioGRID) [PMID 28380382]; TOR1A (IntAct/BioGRID) [PMID 28380382]; TOR1AIP1 (IntAct/BioGRID) [PMID 28380382]; TOR1AIP2 (IntAct/BioGRID) [PMID 28380382]; TOR1B (IntAct/BioGRID) [PMID 28380382]; TOR3A (IntAct/BioGRID) [PMID 28380382]; TPP1 (IntAct/BioGRID) [PMID 28380382]; TRABD (IntAct/BioGRID) [PMID 28380382].
HSCB interacts with TRAFD1 (IntAct/BioGRID) [PMID 28380382]; TRAP1 (IntAct/BioGRID) [PMID 28380382]; TRAPPC3 (IntAct/BioGRID) [PMID 28380382]; TREM1 (IntAct/BioGRID) [PMID 28380382]; TRIP12 (IntAct/BioGRID) [PMID 28380382]; TRIP13 (IntAct/BioGRID) [PMID 28380382]; TRMT10C (BioGRID) [PMID 33957083]; TRMT11 (IntAct/BioGRID) [PMID 28380382]; TRMT112 (IntAct/BioGRID) [PMID 28380382]; TSFM (IntAct/BioGRID) [PMID 28380382]; TTC19 (IntAct/BioGRID) [PMID 28380382]; TTC4 (IntAct/BioGRID) [PMID 28380382]; TTLL11 (IntAct/BioGRID) [PMID 28380382]; TWNK (BioGRID) [PMID 33957083]; TXNDC16 (IntAct/BioGRID) [PMID 28380382]; TXNRD2 (IntAct/BioGRID) [PMID 28380382]; UBAC2 (IntAct/BioGRID) [PMID 28380382]; UBE2G2 (IntAct/BioGRID) [PMID 28380382]; UBE2L3 (IntAct/BioGRID) [PMID 28380382]; UBE2O (IntAct/BioGRID) [PMID 28380382, 33957083]; UBQLN1 (IntAct/BioGRID) [PMID 28380382]; UBQLN2 (IntAct/BioGRID) [PMID 28380382]; UBXN1 (IntAct/BioGRID) [PMID 28380382]; UFL1 (IntAct/BioGRID) [PMID 28380382]; UFSP2 (IntAct/BioGRID) [PMID 28380382].
HSCB interacts with UMPS (IntAct/BioGRID) [PMID 28380382]; UQCC5 (IntAct/BioGRID) [PMID 28380382]; UQCRFS1 (IntAct/BioGRID) [PMID 28380382]; USP11 (IntAct/BioGRID) [PMID 28380382]; USP16 (IntAct) [PMID 24606901]; USP30 (IntAct/BioGRID) [PMID 28380382]; USP32 (IntAct) [PMID 24606901]; USP5 (IntAct/BioGRID) [PMID 28380382]; VAC14 (IntAct/BioGRID) [PMID 28380382]; VARS2 (BioGRID) [PMID 33957083]; VEZT (IntAct/BioGRID) [PMID 28380382]; VKORC1 (IntAct/BioGRID) [PMID 28380382]; VKORC1L1 (IntAct/BioGRID) [PMID 28380382]; VMP1 (IntAct/BioGRID) [PMID 28380382]; VPS45 (IntAct) [PMID 24606901]; VPS50 (IntAct/BioGRID) [PMID 28380382]; VWA8 (IntAct/BioGRID) [PMID 28380382, 33957083]; WARS2 (IntAct/BioGRID) [PMID 28380382]; WNK1 (IntAct/BioGRID) [PMID 28380382]; XPO4 (IntAct/BioGRID) [PMID 28380382]; YARS2 (IntAct/BioGRID) [PMID 28380382]; YIPF5 (IntAct/BioGRID) [PMID 28380382]; YKT6 (IntAct/BioGRID) [PMID 28380382]; ZBTB7C (IntAct/BioGRID) [PMID 28380382]; ZFX (IntAct) [PMID 24606901].
HSCB interacts with ZNF530 (IntAct/BioGRID) [PMID 28380382]; ZNF622 (IntAct/BioGRID) [PMID 28380382]; ZNF648 (IntAct/BioGRID) [PMID 28380382]; ZNG1A (IntAct/BioGRID) [PMID 28380382]; ZNHIT2 (IntAct/BioGRID) [PMID 28380382]; ZRSR2 (IntAct) [PMID 24606901].